Gene list: MYBL1
Species: Homo sapiens
Database: Harmonizome dataset Pathway Commons Protein-Protein Interactions
Description: v-myb avian myeloblastosis viral oncogene homolog-like 1.  (NCBI Entrez Gene Database, 4603)
Link: http://www.ncbi.nlm.nih.gov/gene/4603
Set type: interacting protein
Association: protein-protein associations from low-throughput or high-throughput protein-protein interaction data
Measurement: association by data aggregation

Genes (43):
H4C6, PRDX5, NPM1, SLC4A2, MYBL2, NUCLEOLIN, RBBP4, TFDP2, MYL11, E2F5, CSTB, HNRNPA2B1, TSNAX, CREBBP, CSNK2A1, LIN9, RPLP1, SIN3A, B2M, GOLGA4, TBL1XR1, E2F4, UBC, EIF4H, MYL12A,
LIN52, LIN54, RPLP2, PDAP1, PARK7, SRP9, NSFL1C, HDAC3, RBL2, NCOR1, TFDP1, S100A7, TMOD3, NLK, L3MBTL2, LIN37, HIPK2, HSBP1
